Organism: Caenorhabditis elegans
Source: WormEnrichr library GO Molecular Function AutoRIF Predicted zscore
Set type: genes predicted for the term from their co-expression with genes already linked to it

Genes (200):
acy-1, aex-3, afd-1, akap-1, ark-1, B0198.3, bam-2, bug-1, C03H5.6, C29H12.6, cam-1, camt-1, cbp-1, ccb-1, cdh-1, cfi-1, che-3, ckr-2, cla-1, clip-1, cls-3, cpna-5, csk-1, csnk-1, ctbp-1,
daf-1, daf-19, daf-3, daf-4, daf-5, ddr-2, dgk-1, dgk-3, dip-2, dkf-2, dpy-21, dyn-1, egl-10, egl-19, egl-2, egl-27, egl-30, egl-8, ehs-1, ephx-1, exc-7, F07C6.4, F10E7.9, F26F12.3, F28C1.3,
F28E10.1, F32B5.7, F33G12.6, F54C8.6, F54E4.3, fln-2, fmil-1, frm-3, frm-7, frm-8, gbb-1, gei-8, gfrl-1, gogo-1, gpa-7, gpb-1, gpcp-1, grk-1, hda-4, hif-1, hlh-30, hmr-1, inx-1, jac-1, jip-1,
jnk-1, jph-1, K05F1.6, K09F5.6, K10C3.4, lad-2, lat-1, ldb-1, let-526, lin-14, lin-59, lst-6, M01B12.4, M02E1.1, M03C11.1, madd-2, magi-1, mapk-15, max-1, mbk-2, mfsd-6, mgl-3, mig-38, mig-39, miz-1,
mnk-1, mpz-1, mrck-1, nca-2, nhl-2, nhl-3, nhr-1, nlr-1, nrx-1, olrn-1, pac-1, par-1, pde-3, pis-1, pitp-1, pkc-1, plc-1, plx-1, plx-2, pqn-41, pqn-87, ptp-1, ptp-3, qui-1, R04E5.8,
rbc-1, rbc-2, rbf-1, rgs-1, rgs-6, rimb-1, rin-1, rpi-2, rpm-1, sad-1, sam-10, sax-7, scd-1, set-16, sipa-1, slo-1, sma-9, snx-27, spc-1, spk-1, spv-1, ssl-1, sup-37, syd-1, syg-1,
T04C9.1, T28B11.1, T28D6.4, tbc-8, ten-1, toe-4, tol-1, trk-1, trp-2, tub-2, twk-2, unc-1, unc-10, unc-103, unc-11, unc-13, unc-14, unc-16, unc-18, unc-2, unc-26, unc-33, unc-34, unc-41, unc-44,
unc-51, unc-53, unc-70, unc-73, unc-79, unc-80, unc-9, unc-94, vab-1, vps-50, W03G11.4, W06H8.6, wdfy-3, wnk-1, Y39G10AR.11, Y43F8C.3, Y50D7A.8, Y54G2A.26, Y64G10A.7, Y97E10AR.1, zag-1, zfh-2, zfp-1, ZK287.1, zoo-1

Set: protein phosphatase binding (GO:0019903)
